Organism: Homo sapiens
Source: Enrichr library Rare Diseases AutoRIF ARCHS4 Predictions
Set type: genes associated with a disease
Resource: https://amp.pharm.mssm.edu/geneshot/

Genes (200):
PKDCC, THY1, LRRN1, ACVR1B, TRIP10, CTSL, SRC, PLXNB1, ZSCAN10, SELENON, MFGE8, CHMP4B, MMP9, LLGL1, FGFR2, IL10, SASH1, GAS1, PRAG1, LRIG1, CECR2, FZD2, METRNL, REM1, PLPP3,
CD40, SFRP1, NRP2, IER3, GJA1, LAMC1, NLGN4X, CD276, WASF3, FBN3, SERPINH1, DRAM1, ADGRL2, GLDC, GPRC5B, SHISA3, SALL1, WLS, ATN1, FSTL1, SPSB1, TJP2, PCOLCE, CTSB, PLXNA1,
COL26A1, MMP20, EPOP, QPRT, TENT5B, CACNG7, ARHGEF11, TCF7L1, LGMN, PTX3, POU5F1, APOE, ZC3H7B, HS6ST1, NPC2, CNOT12, SEMA6A, GLI2, CTNNA1, GPC4, DOCK1, BOC, TBC1D16, PODXL, NFATC4,
CDC42BPB, RGL1, LILRB4, ZCCHC24, LAMB2, PLTP, IL1RN, C13orf42, MMP14, TNS3, FBLN2, RP11-747H7.1, DNMT3B, RNASE1, PRDM14, EPB41L2, CICP19, LIN28A, NECTIN2, SLAMF7, SGCD, OLFM2, VANGL2, AIF1L, NAV2,
MYH10, PIP5K1C, SMO, ARHGEF17, TTYH3, ADAMTS7, MEGF8, SEMA6B, ARHGEF10L, LZTS2, FERMT2, SALL2, ITGB5, SOX9, SOX2, MMP19, ANXA5, TIMP2, WWC2, NT5DC2, ZNF219, GYG2, YAP1, TSPAN4, SORBS3,
MRGPRF, GRIK5, SEPHS1, PFKFB3, FGFBP3, RP11-420J11.1, CACHD1, FAM20C, IGF2BP1, COL18A1, RBM17P2, RAB7B, SH3PXD2B, FMNL2, DAB2IP, FBXL7, CYP2S1, SPHK1, AFDN, RCOR2, IL27, GABRA6, CLDN6, COL4A5, NLGN2,
TEAD3, PXDC1, AWAT1, LSS, FKBP10, SLC7A3, EFS, CARM1, GPR176, RP11-1148O4.1, SEPTIN10, PHC1, TEAD2, SNX33, CD81, PTPRS, TMEM51, DOT1L, RBPMS, NIPAL4, FBLN1, TRIM71, GPR84, LRP1, FRAS1,
NEO1, TPBG, NOTCH3, AEN, PHLDB1, LHFPL2, GCNT2P1, ASS1P5, LAMP1, NFE2L1, COL16A1, PLEKHM2, DAG1, COL4A6, VRTN, SLC16A1, ADM, HES3, TMEM47, FZD7, CDC42EP1, ICAM1, SDC2, MTA3, PTK7

Gene list: Jackson-Weiss syndrome
